Set: Apoptosis(Mus musculus)
Species: Mus musculus (genes given as human orthologs)
Database: Harmonizome dataset WikiPathways Pathways 2014
Link: http://www.wikipathways.org/instance/WP1254_r82218
Set type: pathway

Genes (79):
- AKT1 (AKT serine/threonine kinase 1)
- APAF1 (apoptotic peptidase activating factor 1)
- BAD (BCL2 associated agonist of cell death)
- BAK1 (BCL2 antagonist/killer 1)
- BAX (BCL2 associated X, apoptosis regulator)
- BBC3 (BCL2 binding component 3)
- BCL2 (BCL2 apoptosis regulator)
- BCL2L1 (BCL2 like 1)
- BCL2L11 (BCL2 like 11)
- BCL2L2 (BCL2 like 2)
- BID (BH3 interacting domain death agonist)
- BIRC2 (baculoviral IAP repeat containing 2)
- BIRC3 (baculoviral IAP repeat containing 3)
- BIRC5 (baculoviral IAP repeat containing 5)
- BNIP3L (BCL2 interacting protein 3 like)
- BOK (BCL2 family apoptosis regulator BOK)
- CASP1 (caspase 1)
- CASP2 (caspase 2)
- CASP3 (caspase 3)
- CASP4 (caspase 4)
- CASP6 (caspase 6)
- CASP7 (caspase 7)
- CASP8 (caspase 8)
- CASP9 (caspase 9)
- CDKN2A (cyclin dependent kinase inhibitor 2A)
- CFLAR (CASP8 and FADD like apoptosis regulator)
- CHUK (component of inhibitor of nuclear factor kappa B kinase complex)
- CRADD (CARD and death domain containing adaptor protein)
- CYCS (cytochrome c, somatic)
- DFFA (DNA fragmentation factor subunit alpha)
- DFFB (DNA fragmentation factor subunit beta)
- DIABLO (diablo IAP-binding mitochondrial protein)
- FADD (Fas associated via death domain)
- FAS (Fas cell surface death receptor)
- FASLG (Fas ligand)
- HELLS (helicase, lymphoid specific)
- IGF1 (insulin like growth factor 1)
- IGF1R (insulin like growth factor 1 receptor)
- IGF2 (insulin like growth factor 2)
- IKBKB (inhibitor of nuclear factor kappa B kinase subunit beta)
- IKBKG (inhibitor of nuclear factor kappa B kinase regulatory subunit gamma)
- IRF1 (interferon regulatory factor 1)
- IRF2 (interferon regulatory factor 2)
- IRF3 (interferon regulatory factor 3)
- IRF4 (interferon regulatory factor 4)
- IRF5 (interferon regulatory factor 5)
- IRF6 (interferon regulatory factor 6)
- IRF7 (interferon regulatory factor 7)
- JUN (Jun proto-oncogene, AP-1 transcription factor subunit)
- LTA (lymphotoxin alpha)
- MAP2K4 (mitogen-activated protein kinase kinase 4)
- MAP3K1 (mitogen-activated protein kinase kinase kinase 1)
- MAPK10 (mitogen-activated protein kinase 10)
- MCL1 (MCL1 apoptosis regulator, BCL2 family member)
- MDM2 (MDM2 proto-oncogene)
- MYC (MYC proto-oncogene, bHLH transcription factor)
- NFKB1 (nuclear factor kappa B subunit 1)
- NFKBIA (NFKB inhibitor alpha)
- NFKBIB (NFKB inhibitor beta)
- NFKBIE (NFKB inhibitor epsilon)
- PIK3R1 (phosphoinositide-3-kinase regulatory subunit 1)
- PRF1 (perforin 1)
- RELA (RELA proto-oncogene, NF-kB subunit)
- RIPK1 (receptor interacting serine/threonine kinase 1)
- TNF (tumor necrosis factor)
- TNFRSF10A (TNF receptor superfamily member 10a)
- TNFRSF1A (TNF receptor superfamily member 1A)
- TNFRSF1B (TNF receptor superfamily member 1B)
- TNFRSF21 (TNF receptor superfamily member 21)
- TNFRSF25 (TNF receptor superfamily member 25)
- TNFSF10 (TNF superfamily member 10)
- TP53 (tumor protein p53)
- TP63 (tumor protein p63)
- TP73 (tumor protein p73)
- TRADD (TNFRSF1A associated via death domain)
- TRAF1 (TNF receptor associated factor 1)
- TRAF2 (TNF receptor associated factor 2)
- TRAF3 (TNF receptor associated factor 3)
- XIAP (X-linked inhibitor of apoptosis)
